Organism: Saccharomyces cerevisiae S288C
Source: Gene Ontology annotations
Aspect: biological process
Evidence codes: IMP mutant phenotype

Genes annotated directly (1):
- PRP16 (DEAH-box RNA helicase PRP16): involved in, IMP PMID:19458033

Further genes annotated to more specific terms (7):
CBF5, GAR1, NHP2, NOP10, PUS1, PUS7, SNR81

GO term: snRNA modification
The covalent alteration of one or more nucleotides within snRNA, resulting in a change in the properties of the snRNA.
Identifier: GO:0040031
Parent terms: is a RNA modification; is a snRNA processing
Child terms with annotated genes: snRNA pseudouridine synthesis (7)
